Organism: Homo sapiens
Source: Harmonizome dataset DisGeNET Gene-Phenotype Associations
Set type: phenotype
Association: gene-phenotype associations curated from genetic association studies
Measurement: genetic association by data aggregation from genome-wide association and other genetic association studies

Genes (103):
ABCB1, ACCS, ACE, ACSS2, ADD1, AGT, AGTR1, ALB, APLN, AQP1, AQP2, AQP4, ATM, AVP, AVPR2, BDNF, BRAF, BSND, CA12, CD19, CFTR, CLCNKA, CLCNKB, CLDN16, CNTNAP2,
COMT, CORO7, CORT, CPOX, CRP, CSF2, CSF3, CTNS, CYP11A1, CYP11B1, CYP11B2, CYP2D6, DMBT1, ELP1, EMP1, ERAL1, ERCC2, ESR1, FGA, FOXP2, GH1, GPT, HCRT, HCRTR1, HMBS,
HSD11B2, HSD3B2, HSP90AA1, IFNG, IL6, KCNJ1, KLHL40, LAMC2, LGI1, MAGED2, MAP2K7, MC2R, MRAP, NBEAL2, NFKB2, NNT, NPPB, NPS, NR0B1, NR3C2, NUP214, OCRL, OXT, PLA2G15, PLVAP,
POMC, PRF1, RAPGEF5, REN, RORC, RYR1, SAMD9, SARS2, SCN4A, SCNN1A, SCNN1B, SCNN1G, SCT, SGSM3, SLC17A5, SLC26A3, SLC2A1, SLC33A1, SLC6A2, SLC6A3, STAR, TBC1D9, TBX19, TCF21, TDP2,
TRPV4, TXNRD2, TYMS

Gene set: Hyponatremia
An abnormally decreased sodium concentration in the blood. (Human Phenotype Ontology, HP_0002902)
Link: https://www.disgenet.org/browser/0/1/0/C0020625
